Organism: Homo sapiens
Source: Enrichr library Rare Diseases AutoRIF Gene Lists
Set type: genes associated with a disease
Resource: https://amp.pharm.mssm.edu/geneshot/

Genes (43):
ABCA12, AFP, AGA, AMT, ANG, BCR, CAST, CBS, CDKN2A, COL3A1, COL7A1, CRK, ELN, F11, FAS, FGF2, IQCK, IRF6, KIT, KY, LAT, LBP, LCT, LEPR, MKS1,
MSN, MT-ATP6, NMS, PAFAH1B1, PIP, PKHD1, POLE, PTER, REN, SACS, SMAD3, STAR, TEK, TFAM, TGFB1, TUB, USP34, YWHAE

Gene list: Amniotic band syndrome
